autosomal dominant distal hereditary motor neuronopathy 12
Danio rerio, Alliance of Genome Resources disease annotations

An autosomal dominant distal hereditary motor neuronopathy that has material basis in heterozygous mutation in the REEP1 gene on 2p11.2.

Identifier: DOID:0111205
Synonyms: DHMN5B; DHMN VB; distal hereditary motor neuronopathy, Harding type VB; distal hereditary motor neuronopathy type 5B; distal hereditary motor neuronopathy type VB; distal hereditary motor neuropathy, Harding type VB
Parent terms: is a autosomal dominant distal hereditary motor neuronopathy
Evidence codes: IEA electronic annotation

Associated genes (1):
- reep1 (receptor accessory protein 1): implicated via orthology, IEA based on REEP1 (Hsa)
